Tachyglossus aculeatus aculeatus: curated Gene Ontology annotations
Source: UniProt-GOA
Evidence codes: ISS sequence or structural similarity

ATP:ADP antiporter activity (molecular function, GO:0005471)
- SLC25A5 (ADP/ATP translocase 2): enables, ISS

NADH dehydrogenase (ubiquinone) activity (molecular function, GO:0008137)
- MT-ND6 (NADH-ubiquinone oxidoreductase chain 6): enables, ISS

cytochrome-c oxidase activity (molecular function, GO:0004129)
- MT-CO3 (Cytochrome c oxidase subunit 3): enables, ISS

nitrite reductase activity (molecular function, GO:0098809)
- MB (Myoglobin): enables, ISS

oxidative phosphorylation uncoupler activity (molecular function, GO:0017077)
- SLC25A5: enables, ISS

oxygen carrier activity (molecular function, GO:0005344)
- MB: enables, ISS

peroxidase activity (molecular function, GO:0004601)
- MB: enables, ISS

proton channel activity (molecular function, GO:0015252)
- MT-ATP6 (ATP synthase F(0) complex subunit a): enables, ISS

B cell differentiation (biological process, GO:0030183)
- SLC25A5: involved in, ISS

adaptive thermogenesis (biological process, GO:1990845)
- SLC25A5: involved in, ISS

defense response to virus (biological process, GO:0051607)
- IFNB1 (Interferon beta): involved in, ISS

erythrocyte differentiation (biological process, GO:0030218)
- SLC25A5: involved in, ISS

mitochondrial ADP transmembrane transport (biological process, GO:0140021)
- SLC25A5: involved in, ISS

mitochondrial ATP transmembrane transport (biological process, GO:1990544)
- SLC25A5: involved in, ISS

mitochondrial electron transport, NADH to ubiquinone (biological process, GO:0006120)
- MT-ND6: involved in, ISS

mitochondrial respiratory chain complex I assembly (biological process, GO:0032981)
- MT-ND6: involved in, ISS

negative regulation of Lewy body formation (biological process, GO:0140123)
- IFNB1: involved in, ISS

negative regulation of mitochondrial outer membrane permeabilization involved in apoptotic signaling pathway (biological process, GO:1901029)
- SLC25A5: involved in, ISS

neuron cellular homeostasis (biological process, GO:0070050)
- IFNB1: involved in, ISS

positive regulation of autophagy (biological process, GO:0010508)
- IFNB1: involved in, ISS

positive regulation of cell population proliferation (biological process, GO:0008284)
- SLC25A5: involved in, ISS

positive regulation of mitophagy (biological process, GO:1901526)
- SLC25A5: involved in, ISS

proton motive force-driven ATP synthesis (biological process, GO:0015986)
- MT-ATP6: involved in, ISS

proton transmembrane transport (biological process, GO:1902600)
- MT-ATP6: involved in, ISS

regulation of mitochondrial membrane permeability (biological process, GO:0046902)
- SLC25A5: involved in, ISS

removal of superoxide radicals (biological process, GO:0019430)
- MB: involved in, ISS

respiratory chain complex IV assembly (biological process, GO:0008535)
- MT-CO3: involved in, ISS

MMXD complex (cellular component, GO:0071817)
- SLC25A5: part of, ISS

extracellular region (cellular component, GO:0005576)
- IFNB1: located in, ISS

membrane (cellular component, GO:0016020)
- SLC25A5: located in, ISS

mitochondrial inner membrane (cellular component, GO:0005743)
- MT-CO3: located in, ISS
- SLC25A5: located in, ISS
- MT-ND6: located in, ISS

mitochondrial permeability transition pore complex (cellular component, GO:0005757)
- SLC25A5: part of, ISS

proton-transporting ATP synthase complex (cellular component, GO:0045259)
- MT-ATP6: part of, ISS

respiratory chain complex IV (cellular component, GO:0045277)
- MT-CO3: part of, ISS

sarcoplasm (cellular component, GO:0016528)
- MB: located in, ISS
